Gene list: ME1
Species: Homo sapiens
Database: Enrichr library BioPlex 2017
Set type: proteins that physically interact with the named protein or belong to its complex
Resource: http://bioplex.hms.harvard.edu/

Genes (11):
NFYA, ZSCAN12, LYPD4, CDK15, FCF1, OAZ3, FCRL5, EFNB2, VAC14, NPPA, FTH1
